# peptide hormone binding

Organism: Bos taurus
Source: Gene Ontology annotations
Aspect: molecular function
Evidence codes: IBA biological aspect of ancestor; IEA electronic annotation; ISS sequence or structural similarity

Binding to a peptide with hormonal activity in animals.

Genes annotated directly (3):
- GHR (growth hormone receptor): enables, IEA; IBA
- INHBA (inhibin subunit beta A): enables, ISS; IEA
- PTH1R (parathyroid hormone 1 receptor): enables, ISS

Genes annotated directly: enables, IEA (10):
SCTR, GHRHR, GIPR, LEPR, VIPR1, NPR1, EDNRB, GALR1, SLC40A1, GALR3

Genes annotated directly: enables, IBA (6):
NPR3 CSF2RA IL23R MC3R NPR2 PRLR

Further genes annotated to more specific terms (6):
- CALCR (calcitonin receptor)
- CALCRL (calcitonin receptor like receptor)
- CMKLR1 (chemerin chemokine-like receptor 1)
- CRHBP (corticotropin releasing hormone binding protein)
- IDE (insulin degrading enzyme)
- RAMP2 (receptor activity modifying protein 2)

Identifier: GO:0017046
Synonyms: polypeptide hormone binding
Parent terms: is a hormone binding
Child terms with annotated genes: insulin binding (1); corticotropin-releasing hormone binding (1); adipokinetic hormone binding (1); calcitonin family binding (3); glucagon family peptide binding (1)
